Organism: Homo sapiens
Source: Human Phenotype Ontology gene annotations

Genes with this phenotype in their diseases (4):
- LONP1 (lon peptidase 1, mitochondrial): Pyruvate dehydrogenase E1-alpha deficiency (ORPHA:79243, frequent)
- OGDH (oxoglutarate dehydrogenase): oxoglutaricaciduria (OMIM:203740)
- PDHA1 (pyruvate dehydrogenase E1 subunit alpha 1): Pyruvate dehydrogenase E1-alpha deficiency (ORPHA:79243, frequent)
- UQCC2 (ubiquinol-cytochrome c reductase complex assembly factor 2): mitochondrial complex III deficiency nuclear type 7 (OMIM:615824, 1/1)

Phenotype: Congenital lactic acidosis
A form of lactic acidemia with congenital onset.
Identifier: HP:0004902
Parent terms: is a Lactic acidosis
